mild spondyloepiphyseal dysplasia due to COL2A1 mutation with early-onset osteoarthritis
Homo sapiens, GenCC gene-disease validity submissions

Identifier: MONDO:0011496

Genes (1):
- COL2A1 (collagen type II alpha 1 chain): strong (autosomal dominant, Labcorp Genetics (formerly Invitae)) PMID:1975693 PMID:2300123; supportive (autosomal dominant, Orphanet) PMID:1975693
